# GMPS

Organism: Homo sapiens
Source: miEAA, NPInter mature

microRNAs (3):
hsa-miR-495-3p, hsa-miR-23a-3p, hsa-miR-5688
